Organism: Bos taurus
Source: Gene Ontology annotations
Aspect: biological process
Evidence codes: IBA biological aspect of ancestor; IEA electronic annotation; ISS sequence or structural similarity

Genes annotated directly (6):
- FOXO3 (forkhead box O3): involved in, IEA
- MRPL12: involved in, IEA
- POLRMT: involved in, IBA; IEA
- SLC25A33 (solute carrier family 25 member 33): involved in, ISS
- TFAM: involved in, ISS
- TFB2M: involved in, IEA

Further genes annotated to more specific terms (4):
G3N2I6 MTERF2 TEFM TFB1M

GO term: mitochondrial transcription
The synthesis of RNA from a mitochondrial DNA template, usually by a specific mitochondrial RNA polymerase.
Identifier: GO:0006390
Synonyms: transcription from mitochondrial promoter
Parent terms: is a mitochondrial RNA metabolic process; is a DNA-templated transcription; part of mitochondrial gene expression
Child terms with annotated genes: transcription initiation at mitochondrial promoter (4); transcription elongation by mitochondrial RNA polymerase (1); termination of mitochondrial transcription (2)
